Organism: Mus musculus
Source: MSigDB 2026.2.Mm, Mammalian Phenotype Ontology

Members (97):
Ssr2 Ern1 Map2k1 Pdgfrb Setd2 Sav1 Pdgfb Tal1 Ube2l3 Chtop Senp1 Myh9 Vhl Fryl Itgb8 Fbxl12 Dph3 Psph Ascl2 Ggnbp2 Ncoa6 Etv2 Fzr1 Snx13 Cxadr
Elavl1 Pparg Erg Ddx3x Ssr3 Ovol2 Ss18 Atp11a Birc6 H13 Fbxw8 Nek9 Usp22 Med1 Colgalt1 Exoc3l4 Dlx3 Braf Wasf2 Hus1 Ccn1 Slk Ubr4 Ccdc8 Spint1
Rictor Exoc3l2 Gjb2 Socs3 Raf1 Kifbp Stk11 Llgl2 Hgf Palb2 Hoxa13 Cert1 Med24 Pkd2 Mapk1 Mapk14 Synb Ubp1 Rgcc Il10 Itgb1 Tjp1 Traf2 Mapk7 Dlk1
Fosl1 Baiap2 Setd5 Numb Fzd5 Dlc1 Map3k3 Sdc4 Rspo3 Wnk1 Cited1 Ctbp2 Syde1 Lama5 Rbpj Pnpla6 Gcm1 Apela Cfap53 Cdh1 Cir1 Rpgrip1l

Set: MP_ABNORMAL_PLACENTAL_LABYRINTH_VASCULATURE_MORPHOLOGY
any structural anomaly of blood vessels of the layer of the placenta where embryonic and maternal blood exchange nutrients and waste products
Exact source: MP:0008803
